Organism: Mus musculus
Source: miEAA, miRBase Seed family mature

microRNAs (4):
mmu-miR-465d-5p mmu-miR-465c-5p mmu-miR-465b-5p mmu-miR-465a-5p

microRNA set: AUUUAGA
